# GO0045779 negative regulation of bone resorption

Organism: Homo sapiens
Source: miEAA, miRWalk GO mature

microRNAs (13):
- hsa-miR-124-3p
- hsa-miR-125a-5p
- hsa-miR-125b-5p
- hsa-miR-150-5p
- hsa-miR-155-5p
- hsa-mir-186
- hsa-miR-186-5p
- hsa-miR-21-5p
- hsa-miR-24-3p
- hsa-miR-26b-5p
- hsa-miR-29a-3p
- hsa-miR-335-5p
- hsa-miR-93-3p
